Organism: Homo sapiens
Source: GenCC gene-disease validity submissions

Genes (20):
- ABCC8 (ATP binding cassette subfamily C member 8): moderate (autosomal dominant, ClinGen) PMID:30354297 PMID:31727138; strong (autosomal dominant, PanelApp Australia) PMID:30354297 PMID:31727138; moderate (autosomal dominant, Natera)
- AQP1 (aquaporin 1 (Colton blood group)): limited (autosomal dominant, Ambry Genetics); limited (autosomal dominant, ClinGen) PMID:29650961 PMID:30578397; moderate (autosomal dominant, PanelApp Australia) PMID:22683574 PMID:29650961
- ATP13A3 (ATPase 13A3): definitive (semidominant, ClinGen) PMID:29650961 PMID:30578397
- BMP10 (bone morphogenetic protein 10): limited (autosomal dominant, ClinGen) PMID:17068149 PMID:29789425; moderate (autosomal dominant, PanelApp Australia) PMID:30578383
- BMPR1B (bone morphogenetic protein receptor type 1B): moderate (autosomal dominant, PanelApp Australia) PMID:14523231 PMID:15805157
- BMPR2 (bone morphogenetic protein receptor type 2): definitive (autosomal dominant, ClinGen) PMID:7791754 PMID:10903931
- BRAP (BRCA1 associated protein): limited (autosomal dominant, PanelApp Australia) PMID:30703135
- CAV1 (caveolin 1): definitive (autosomal dominant, ClinGen) PMID:12177436 PMID:16537870
- FBLN2 (fibulin 2): limited (autosomal dominant, ClinGen) PMID:23715323 PMID:33971972; limited (autosomal dominant, PanelApp Australia) PMID:33971972
- GDF2 (growth differentiation factor 2): definitive (autosomal dominant, ClinGen) PMID:17068149 PMID:26076038
- GGCX (gamma-glutamyl carboxylase): moderate (autosomal dominant, ClinGen) PMID:23715323 PMID:31727138
- KCNK3 (potassium two pore domain channel subfamily K member 3): definitive (autosomal dominant, ClinGen) PMID:16574908 PMID:23883380
- KDR (kinase insert domain receptor): definitive (autosomal dominant, ClinGen) PMID:8245783 PMID:21868504; strong (autosomal dominant, PanelApp Australia) PMID:18931684 PMID:29650961
- KLF2 (KLF transcription factor 2): limited (autosomal dominant, ClinGen) PMID:7565748 PMID:10458913; limited (autosomal dominant, PanelApp Australia) PMID:28188237
- KLK1 (kallikrein 1): limited (autosomal dominant, ClinGen) PMID:17573418 PMID:31727138; limited (autosomal dominant, PanelApp Australia) PMID:17573418 PMID:31727138
- PDGFD (platelet derived growth factor D): limited (autosomal dominant, ClinGen) PMID:23715323 PMID:33187088; limited (autosomal dominant, PanelApp Australia) PMID:33187088 PMID:33971972
- SMAD9 (SMAD family member 9): definitive (autosomal dominant, ClinGen) PMID:19211612 PMID:21898662
- SOX17 (SRY-box transcription factor 17): definitive (autosomal dominant, ClinGen) PMID:24153254 PMID:29650961; strong (autosomal dominant, PanelApp Australia) PMID:20960469 PMID:29650961
- TBX4 (T-box transcription factor 4): definitive (autosomal dominant, ClinGen) PMID:22876201 PMID:23592887
- TET2 (tet methylcytosine dioxygenase 2): moderate (autosomal dominant, ClinGen) PMID:23715323 PMID:32192357; moderate (autosomal dominant, PanelApp Australia) PMID:30890702 PMID:31827242

Shown not to apply (6):
- BMPR1B : disputed evidence (unknown, ClinGen) PMID:11714695 PMID:16340955
- NOTCH3 (notch receptor 3): disputed evidence (autosomal dominant, ClinGen) PMID:19855400 PMID:24936512
- BMPR1A (bone morphogenetic protein receptor type 1A): disputed evidence (unknown, ClinGen) PMID:11714695 PMID:16340955
- SMAD4 (SMAD family member 4): disputed evidence (autosomal dominant, ClinGen) PMID:18367643 PMID:21898662
- TOPBP1 (DNA topoisomerase II binding protein 1): no known disease relationship (autosomal dominant, ClinGen) PMID:24702692
- SMAD1 (SMAD family member 1): disputed evidence (autosomal dominant, ClinGen) PMID:18367643 PMID:21898662; disputed evidence (autosomal dominant, PanelApp Australia) PMID:21898662 PMID:23478097

Disease: pulmonary arterial hypertension
Identifier: MONDO:0015924
